# regulation of histone modification (GO:0031056)

Organism: Caenorhabditis elegans
Source: WormEnrichr library GO Biological Process AutoRIF
Set type: genes linked to the term through PubMed papers that mention both

Genes (45):
nos-1 nurf-1 jmjd-2 swsn-7 set-2 ceh-22 cbp-1 utx-1 cep-1 sig-7 lin-11 daf-16 fos-1 hpl-2 lys-4 drh-3 egl-43 swsn-9 mys-2 lin-12 prmt-5 mys-1 him-8 nos-2 wsp-1
set-1 ekl-1 sumv-2 htz-1 dpy-21 lin-3 unc-4 sumv-1 set-18 htas-1 nhr-67 cec-3 xnd-1 ogt-1 ego-1 egl-1 set-16 C25G6.3 lin-61 rbr-2
